L-glutamate gamma-semialdehyde dehydrogenase (NAD+) activity
Drosophila melanogaster, Gene Ontology annotations

L-glutamate 5-semialdehyde + NAD+ + H2O = L-glutamate + NADH + 2 H+.

Identifier: GO:0003842
Parent terms: is a aldehyde dehydrogenase (NAD+) activity
Aspect: molecular function
Evidence codes: IBA biological aspect of ancestor; IEA electronic annotation; IKR key residues; ISS sequence or structural similarity

Genes annotated directly (2):
- P5CDh1 (delta-1-Pyrroline-5-carboxylate dehydrogenase 1): enables, IEA; ISS; IBA
- P5CDh2 (delta-1-Pyrroline-5-carboxylate dehydrogenase 2): enables, IEA; ISS; IBA

Shown not to apply (1):
- CG6661 (uncharacterized protein): enables, IKR
